erythroblast
Danio rerio, ZFIN single-gene phenotypes, by affected structure or process

A nucleated precursor of an erythrocyte.

Identifier: ZFA:0005237
Synonyms: normoblast
Parent terms: is a erythroid lineage cell
Child terms with annotated genes: basophilic erythroblast (4); polychromatophilic erythroblast (1)
Aspect: zebrafish anatomy

Genes whose perturbation gives this phenotype (17):
- sec23b (SEC23 homolog B, coat complex II component): (binucleate) WT + MO1-sec23b + MO2-sec23b ZDB-PUB-090706-6
- gfi1b (growth factor independent 1B transcriptional repressor): (decreased amount) WT + MO4-gfi1b + MO4-tp53 + MO5-gfi1b ZDB-PUB-160721-5; (increased amount) gfi1b<qmc554/qmc554> ZDB-PUB-181013-3; (increased amount) gfi1b<sh339/sh339> ZDB-PUB-181013-3
- apoc2 (apolipoprotein C2): (decreased amount) apoc2<sd38/sd38> (AB) ZDB-PUB-180405-10; (increased amount) apoc2<sd38/sd38> (AB) ZDB-PUB-180405-10
- sf3b1 (splicing factor 3b, subunit 1): (increased amount) sf3b1<hi3394aTg/hi3394aTg> ZDB-PUB-160605-2
- lpla (lipoprotein lipase a): (decreased amount) lpla<sd51/sd51> (AB) ZDB-PUB-180405-10
- pdcd2 (programmed cell death 2): (nucleus increased size) sd2Tg + MO2-pdcd2 ZDB-PUB-120718-38; (increased size) sd2Tg + MO2-pdcd2 ZDB-PUB-120718-38; (increased amount) sd2Tg + MO2-pdcd2 ZDB-PUB-120718-38
- slc25a37 (solute carrier family 25 member 37): (decreased amount) slc25a37<t23027/t23027> ZDB-PUB-060313-13; (immature) slc25a37<t23027/t23027> ZDB-PUB-060313-13; (decreased amount) slc25a37<tm130d/tm130d> ZDB-PUB-060313-13; 7 more
- kdm1a (lysine demethylase 1a): (immature) kdm1a<it627/it627> (AB) ZDB-PUB-151030-7
- cisha (cytokine inducible SH2 containing protein a): (increased amount) WT + MO2-cisha ZDB-PUB-140520-13
- heatr1 (HEAT repeat containing 1): (decreased amount) heatr1<hi932Tg/hi932Tg> ZDB-PUB-110110-36
- hif1al (hypoxia inducible factor 1 subunit alpha, like): (decreased amount) hif1al<ihb20180621/ihb20180621> ZDB-PUB-201011-9; (decreased amount) hif1al<ihb20180620/ihb20180620> ZDB-PUB-201011-9
- bdh2 (3-hydroxybutyrate dehydrogenase 2): (mitophagy increased occurrence) WT + MO1-bdh2 ZDB-PUB-160302-7; (nucleus increased size) WT + MO1-bdh2 ZDB-PUB-160302-7; (mitochondrion decreased amount) WT + MO1-bdh2 ZDB-PUB-160302-7; 2 more
- cul4a (cullin 4A): (decreased distribution) WT + MO2-cul4a ZDB-PUB-190519-3
- alas2 (5'-aminolevulinate synthase 2): (increased amount) alas2<ty121/ty121> ZDB-PUB-970210-27
- atg7 (ATG7 autophagy related 7 homolog (S. cerevisiae)): (mitophagy decreased occurrence) WT + MO3-atg7 ZDB-PUB-160302-7
- gfi1aa (growth factor independent 1A transcription repressor a): (increased amount) gfi1aa<qmc551Gt/qmc551Gt> ZDB-PUB-181013-3; (increased amount) gfi1aa<sa11633/sa11633> ZDB-PUB-181013-3; (decreased amount) gfi1aa<qmc551Gt/qmc551Gt> ZDB-PUB-181013-3
- sox32 (SRY-box transcription factor 32): (mislocalised laterally) sox32<ta56/ta56> ZDB-PUB-991102-11

Further genes annotated to more specific terms (3):
- ddx41 (DEAD-box helicase 41)
- tet2 (tet methylcytosine dioxygenase 2)
- cbl (Cbl proto-oncogene)
